Set: Human gammaherpesvirus 4 probable membrane glycoprotein (gene: BILF2)
Species: Homo sapiens
Database: Enrichr library Virus-Host PPI P-HIPSTer 2020
Set type: human proteins that interact, or are predicted to interact, with a virus or viral protein
Resource: http://phipster.org/

Genes (106):
CD79A, KIR3DL2, TRIB3, RAD23B, APP, UBD, ITGA4, B2M, TRA, FASLG, SIRPB2, IGSF8, NCR2, ADRB2, ICOS, BAG3, CD2, HLA-B, NECTIN4, SFN, LILRA1, HSPA4, C3, VSTM2B, YWHAQ,
PTPRB, VCAM1, CD80, KIR2DS3, TP53, UBC, YWHAZ, KIR3DS1, TRGV3, ARHGEF4, SUMO1, PSMD4, SRPK2, BRCA1, AP2A1, EGFR, DSCAM, FMNL1, LILRB1, VCP, MEX3C, ARHGEF11, SUMO2, MPZL3, IL20RA,
MPZL1, STAT1, GRB2, CD200R1L, VARS1, PFAS, CD4, CSNK2A1, ATP1B1, IGSF1, PTPRJ, SRC, ELAVL1, HEPACAM, CDK2, YWHAB, GSK3B, NPM1, HLA-A, CTLA4, MSN, ATM, TTN, EVL, TRBC2,
FN1, SIRT1, HLA-C, JAM3, CD7, VSTM4, TREM2, YWHAE, SMAD3, EZR, ARRB2, SCN2B, TRB, YWHAG, LILRB2, CD8A, WASF1, IGF1R, MAP3K3, DAAM1, DIAPH1, GPA33, ESR1, CD200R1, YWHAH,
NECTIN1, KIT, PDE4D, EP300, STAT3, KIR2DL3
